# DNA translocase activity

Organism: Pseudomonas aeruginosa PAO1
Source: Gene Ontology annotations
Aspect: molecular function
Evidence codes: IBA biological aspect of ancestor

Generation of movement along a single- or double-stranded DNA molecule, driven by ATP hydrolysis.

Genes annotated directly (2):
- mfd (transcription-repair coupling factor): enables, IBA
- ftsK (DNA translocase FtsK): enables, IBA

Identifier: GO:0015616
Parent terms: is a ATP-dependent activity, acting on DNA
